microRNA set: semicircular canal formation (GO:0060876)
Species: Homo sapiens
Database: miEAA, GO Annotations indirect mature

microRNAs (18):
hsa-miR-455-5p, hsa-miR-1227-3p, hsa-miR-10a-5p, hsa-miR-5189-3p, hsa-miR-203a-3p, hsa-miR-99a-5p, hsa-miR-6826-3p, hsa-miR-6830-5p, hsa-miR-498-5p, hsa-miR-561-5p, hsa-miR-6795-3p, hsa-miR-8060, hsa-miR-210-3p, hsa-miR-8080, hsa-miR-6887-3p, hsa-miR-30b-5p, hsa-miR-7154-5p, hsa-miR-100-5p
